# postsynaptic neurotransmitter receptor diffusion trapping

Organism: Gallus gallus
Source: Gene Ontology annotations
Aspect: biological process
Evidence codes: IBA biological aspect of ancestor; IEA electronic annotation

The process by which diffusing neurotransmitter receptor becomes trapped at the postsynaptic specialization membrane. This is typically due to interaction with components of the post-synaptic specialization.

Genes annotated directly (3):
- CACNG2 (calcium voltage-gated channel auxiliary subunit gamma 2): involved in, IBA; IEA
- CACNG3 (calcium voltage-gated channel auxiliary subunit gamma 3): involved in, IBA
- CACNG4 (calcium voltage-gated channel auxiliary subunit gamma 4): involved in, IBA

Identifier: GO:0098970
Parent terms: is a receptor localization to synapse; is a regulation of postsynaptic membrane neurotransmitter receptor levels; is a neurotransmitter receptor diffusion trapping
